GO term: AGC codon-amino acid adaptor activity
Species: Candida parapsilosis CDC317
Database: Gene Ontology annotations
Description: A triplet codon-amino acid adaptor activity that recognizes an AGC codon.
Identifier: GO:0033446
Parent terms: is a triplet codon-amino acid adaptor activity
Aspect: molecular function
Evidence codes: ISM sequence model

Genes annotated directly (2):
- tS(GCU)1: enables, ISM PMID:9023104
- tS(GCU)2mt: enables, ISM PMID:9023104
